Set: regulation of SNARE complex assembly
Species: Homo sapiens
Database: Harmonizome dataset GO Biological Process Annotations 2025
Description: Any process that modulates the frequency, rate or extent of assembly of the SNARE complex. The SNARE complex is a protein complex involved in membrane fusion; a stable ternary complex consisting of a four-helix bundle, usually formed from one R-SNARE and three Q-SNAREs with an ionic layer sandwiched between hydrophobic layers. (Gene Ontology, GO_0035542)
Link: http://amigo.geneontology.org/amigo/term/GO:0035542
Set type: biological process
Association: gene-biological process associations from curated gene annotations
Measurement: association by literature curation

Genes (13):
ANKRD27 PRRT2 SEPTIN8 SNCA STXBP1 TGFBRAP1 VPS11 VPS16 VPS18 VPS33A VPS39 VPS41 VPS8
